# RBBP8 (RB binding protein 8, endonuclease)

Organism: Homo sapiens
Source: ChIP-Atlas target genes
Method: ChIP-seq peaks within 1 kb of the transcription start site, averaged over public experiments; at most 1,000 genes are listed

Genes ranked by mean peak score (2):
- EEF1A1 (eukaryotic translation elongation factor 1 alpha 1)
- ATM (ATM serine/threonine kinase)
